Organism: Homo sapiens
Source: Harmonizome dataset COMPARTMENTS Text-mining Protein Localization Evidence Scores
Set type: cellular component
Association: protein-cellular component associations from automated text-mining of biomedical literature
Measurement: association by text-mining

Genes (82):
- EIF4E (eukaryotic translation initiation factor 4E)
- EIF4G1 (eukaryotic translation initiation factor 4 gamma 1)
- DCPS (decapping enzyme, scavenger)
- RNMT (RNA guanine-7 methyltransferase)
- EIF4EBP1 (eukaryotic translation initiation factor 4E binding protein 1)
- EIF4EBP2 (eukaryotic translation initiation factor 4E binding protein 2)
- NGDN (neuroguidin)
- EIF4B (eukaryotic translation initiation factor 4B)
- PABPC1 (poly(A) binding protein cytoplasmic 1)
- RAMAC (RNA guanine-7 methyltransferase activating subunit)
- MKNK1 (MAPK interacting serine/threonine kinase 1)
- EIF4E3 (eukaryotic translation initiation factor 4E family member 3)
- PARN (poly(A)-specific ribonuclease)
- CARHSP1 (calcium regulated heat stable protein 1)
- DCP2 (decapping mRNA 2)
- EIF4A1 (eukaryotic translation initiation factor 4A1)
- AHCY (adenosylhomocysteinase)
- EIF4EBP3 (eukaryotic translation initiation factor 4E binding protein 3)
- EIF4E2 (eukaryotic translation initiation factor 4E family member 2)
- ECM1 (extracellular matrix protein 1)
- IFIT5 (interferon induced protein with tetratricopeptide repeats 5)
- TMEM53 (transmembrane protein 53)
- RNGTT (RNA guanylyltransferase and 5'-phosphatase)
- NCBP2 (nuclear cap binding protein subunit 2)
- CPM (carboxypeptidase M)
- NPRL3 (NPR3 like, GATOR1 complex subunit)
- NTPCR (nucleoside-triphosphatase, cancer-related)
- RPS6 (ribosomal protein S6)
- PAIP1 (poly(A) binding protein interacting protein 1)
- RPS6KB1 (ribosomal protein S6 kinase B1)
- MTOR (mechanistic target of rapamycin kinase)
- MKNK2 (MAPK interacting serine/threonine kinase 2)
- EIF4H (eukaryotic translation initiation factor 4H)
- HBE1 (hemoglobin subunit epsilon 1)
- SERPINF1 (serpin family F member 1)
- YBX1 (Y-box binding protein 1)
- PAIP2 (poly(A) binding protein interacting protein 2)
- RAF1 (Raf-1 proto-oncogene, serine/threonine kinase)
- SH2D3A (SH2 domain containing 3A)
- HBG2 (hemoglobin subunit gamma 2)
- ETV4 (ETS variant transcription factor 4)
- HBA1 (hemoglobin subunit alpha 1)
- HBA2 (hemoglobin subunit alpha 2)
- HINT1 (histidine triad nucleotide binding protein 1)
- EIF3E (eukaryotic translation initiation factor 3 subunit E)
- MNDA (myeloid cell nuclear differentiation antigen)
- CAPN7 (calpain 7)
- PML (PML nuclear body scaffold)
- PMP22 (peripheral myelin protein 22)
- TTK (TTK protein kinase)
- IFIT1 (interferon induced protein with tetratricopeptide repeats 1)
- IGFBP1 (insulin like growth factor binding protein 1)
- RNASET2 (ribonuclease T2)
- EIF4A3 (eukaryotic translation initiation factor 4A3)
- DCP1A (decapping mRNA 1A)
- CASP8 (caspase 8)
- OAZ1 (ornithine decarboxylase antizyme 1)
- MX2 (MX dynamin like GTPase 2)
- PCGF2 (polycomb group ring finger 2)
- CR2 (complement C3d receptor 2)
- IGHA2 (immunoglobulin heavy constant alpha 2 (A2m marker))
- H1-0 (H1.0 linker histone)
- FOS (Fos proto-oncogene, AP-1 transcription factor subunit)
- IFI16 (interferon gamma inducible protein 16)
- HBZ (hemoglobin subunit zeta)
- PDCD4 (programmed cell death 4)
- DDX6 (DEAD-box helicase 6)
- AMY2A (amylase alpha 2A)
- GCNT2 (glucosaminyl (N-acetyl) transferase 2 (I blood group))
- HRH2 (histamine receptor H2)
- MLC1 (modulator of VRAC current 1)
- SPTBN1 (spectrin beta, non-erythrocytic 1)
- HBB (hemoglobin subunit beta)
- CCND1 (cyclin D1)
- BARD1 (BRCA1 associated RING domain 1)
- ASPN (asporin)
- DDX19B (DEAD-box helicase 19B)
- FHIT (fragile histidine triad diadenosine triphosphatase)
- SRPX2 (sushi repeat containing protein X-linked 2)
- FOXG1 (forkhead box G1)
- TRPV6 (transient receptor potential cation channel subfamily V member 6)
- LDHC (lactate dehydrogenase C)

Gene set: mrna cap binding complex
Any protein complex that binds to an mRNA cap at any time in the lifetime of the mRNA. (Gene Ontology, GO_0005845)
